Relations of Homo sapiens SLC6A4 in MSigDB transcription factor motif sets, through Pathway Commons

SLC6A4 has its expression controlled by ATF2; CEBPB; E2F1; E4F1; FOXA2; LEF1; MAFG; PITX2; POU3F2; RB1; TFDP1.